amelogenesis imperfecta type 1J
Homo sapiens, Alliance of Genome Resources disease annotations

An amelogenesis imperfecta that has material basis in homozygous mutation in the ACPT on chromosome 19q13.

Identifier: DOID:0080953
Synonyms: ACP4-RELATED CONDITION; AI1J; Amelogenesis Imperfecta Type IJ
Parent terms: is a autosomal recessive disease; is a amelogenesis imperfecta
Evidence codes: IAGP association of genotype and phenotype

Associated genes (1):
- ACP4 (acid phosphatase 4): implicated, IAGP
